# synostosis involving bones of the lower limbs

Organism: Homo sapiens
Source: Harmonizome dataset HPO Gene-Disease Associations
Set type: phenotype
Association: gene-phenotype associations by mapping disease genes to disease phenotypes
Measurement: association by data aggregation

An abnormal union between bones or parts of bones lower limbs. (Human Phenotype Ontology, HP_0009138)

Genes (30):
HOXA13, ATP7A, OFD1, MIPOL1, MKKS, FGFR3, FGFR2, SULF1, FGF9, SLCO5A1, FLNB, TPM2, POR, SMOC1, FGFR1, SLC35D1, TNNT3, WNT7A, MMP2, FLNA, MMP14, MYH3, BMPR1B, FNBP4, SALL1,
FBLN1, TNNI2, NOG, CHSY1, GDF5

Link: http://compbio.charite.de/hpoweb/showterm?id=HP:0009138
